Organism: Schizosaccharomyces pombe
Source: PomBase single-locus phenotype annotations

Genes whose perturbation gives this phenotype (66):
- aim29 (protein aim29): aim29delta (deletion, microscopy) PMID:23697806
- brf1 (transcription factor TFIIIB subunit Brf1): brf1delta (deletion, microscopy) PMID:23697806
- cdc45 (DNA replication pre-initiation complex subunit Cdc45): cdc45delta (deletion, microscopy) PMID:23697806
- cog5 (COG complex subunit Cog5): cog5delta (deletion, microscopy) PMID:23697806
- cut23 (anaphase-promoting complex TPR lobe subcomplex subunit Apc8): cut23delta (deletion, microscopy) PMID:23697806
- cwf10 (GTPase Cwf10): cwf10delta (deletion, microscopy) PMID:23697806
- dea2 (adenine deaminase Dea2): dea2delta (deletion, microscopy) PMID:23697806
- deb1 (DNA-binding transcription factor Deb1/Rdp1): deb1delta (deletion, microscopy) PMID:23697806
- dfp1 (Hsk1-Dfp1 kinase complex regulatory subunit Dfp1): dfp1delta (deletion, microscopy) PMID:23697806
- erg6 (sterol 24-C-methyltransferase Erg6): erg6delta (deletion, microscopy) PMID:23697806
- etp1 (monooxygenase-ferredoxin fusion protein): etp1delta (deletion, microscopy) PMID:23697806
- fit1 (CoA pyrophosphatase (FIT) family lipid storage protein): fit1delta (deletion, microscopy) PMID:23697806
- gpi17 (putative pig-S family phosphatidylinositol-glycan biosynthesis protein): gpi17delta (deletion, microscopy) PMID:23697806
- gpi18 (dolichyl-phosphate-mannose--glycolipid alpha-mannosyltransferase PIGV): gpi18delta (deletion, microscopy) PMID:23697806
- gtr2 (RagC/D GTPase Gtr2): gtr2delta (deletion, microscopy) PMID:23697806
- guk1 (guanylate kinase): guk1delta (deletion, microscopy) PMID:23697806
- gwt1 (glucosaminyl-phosphotidylinositol O-acyltransferase): gwt1delta (deletion, microscopy) PMID:23697806
- hrq1 (RecQ type DNA helicase Hrq1): hrq1delta (deletion, microscopy) PMID:23697806
- idi1 (isopentenyl-diphosphate delta-isomerase Idi1): idi1delta (deletion, microscopy) PMID:23697806
- imp4 (U3 snoRNP-associated protein Imp4): imp4delta (deletion, microscopy) PMID:23697806
- mcm2 (MCM DNA helicase complex subunit Mcm2): mcm2delta (deletion, microscopy) PMID:23697806
- mdm10 (Mdm10/Mdm12/Mmm1 complex subunit Mdm10): mdm10delta (deletion, microscopy) PMID:23697806
- mdm28 (putative potassium ion transporter Mdm28): mdm38delta (deletion, microscopy) PMID:23697806
- mis3 (rRNA-processing protein Mis3): mis3delta (deletion, microscopy) PMID:23697806
- mtr10 (karyopherin Mtr10): mtr10delta (deletion, microscopy) PMID:23697806
- nan1 (U3 snoRNP-associated protein Nan1): nan1delta (deletion, microscopy) PMID:23697806
- nip7 (RNA-binding and ribosome biogenesis protein): nip7delta (deletion, microscopy) PMID:23697806
- nnf1 (MIS12/MIND complex subunit Nnf1): nnf1delta (deletion, microscopy) PMID:23697806
- noc202 (Noc2-Noc3 complex subunit): noc202delta (deletion, microscopy) PMID:23697806
- ntr2 (spliceosome complex disassembly protein Ntr2): ntr2delta (deletion, microscopy) PMID:23697806
- nuf2 (protein Nuf2): nuf2delta (deletion, microscopy) PMID:23697806
- nup107 (nucleoporin Nup107): nup107delta (deletion, microscopy) PMID:23697806
- nup186 (nucleoporin Nup186): nup186delta (deletion, microscopy) PMID:23697806
- nup97 (nuclear pore complex component nup97): nup97delta (deletion, microscopy) PMID:23697806
- orc3 (origin recognition complex subunit Orp3): orc3delta (deletion, microscopy) PMID:23697806
- ost2 (oligosaccharyltransferase epsilon subunit Ost2): ost2delta (deletion, microscopy) PMID:23697806
- ost4 (oligosaccharyltransferase subunit Ost4): ost4delta (deletion, microscopy) PMID:23697806
- prp11 (ATP-dependent RNA helicase Prp11): prp11delta (deletion, microscopy) PMID:23697806
- prp31 (U4/U6-U5 snRNP complex subunit Prp31): prp31delta (deletion, microscopy) PMID:23697806
- psc3 (mitotic cohesin complex non-SMC subunit Psc3): psc3delta (deletion, microscopy) PMID:23697806
- psm1 (cohesin subunit Psm1): psm1delta (deletion, microscopy) PMID:23697806
- pyr1 (pyruvate carboxylase Pyr1): pyr1delta (deletion, microscopy) PMID:23697806
- rpb8 (DNA-directed RNA polymerase subunit Rpb8): rpb8delta (deletion, microscopy) PMID:23697806
- rpf1 (Brix domain-containing protein Rpf1): rpf1delta (deletion, microscopy) PMID:23697806
- rpn11 (proteasome regulatory particle lid subunit RPN11): rpn11delta (deletion, microscopy) PMID:23697806
- rpn6 (proteasome regulatory subunit Rpn6): rpn6delta (deletion, microscopy) PMID:23697806
- rrp1402 (ribosome biogenesis protein Rrp14-C): rrp1402delta (deletion, microscopy) PMID:23697806
- rrp36 (rRNA processing protein Rrp36): rrp36delta (deletion, microscopy) PMID:23697806
- rrp40 (exosome subunit Rrp40): rrp40delta (deletion, microscopy) PMID:23697806
- rrp45 (exosome subunit Rrp45): rrp45delta (deletion, microscopy) PMID:23697806
- sad1 (protein Sad1): sad1delta (deletion, microscopy) PMID:23697806
- sap49 (U2 snRNP-associated RNA-binding protein Sap49): sap49delta (deletion, microscopy) PMID:23697806
- sec2 (guanyl-nucleotide exchange factor Sec2): sec2delta (deletion, microscopy) PMID:23697806
- sgd1 (ribosome small subunit biogenesis protein): sgd1delta (deletion, microscopy) PMID:23697806
- smb1 (Sm snRNP core protein Smb1): smb1delta (deletion, microscopy) PMID:23697806
- SPOM_SPBC609.01 (Dis3-like exonuclease family protein): SPBC609.01delta (deletion, microscopy) PMID:23697806
- suc1 (cyclin-dependent protein kinase regulatory subunit Suc1): suc1delta (deletion, microscopy) PMID:23697806
- swc4 (Swr1 complex/NuA4 histone acetyltransferase complex subunit Swc4): swc4delta (deletion, microscopy) PMID:23697806
- taf3 (transcription factor TFIID complex subunit Taf3): taf3delta (deletion, microscopy) PMID:23697806
- tda1 (threonine ammonia-lyase): tda1delta (deletion, microscopy) PMID:23697806
- tim22 (TIM22 inner membrane protein import complex subunit Tim22): tim22delta (deletion, microscopy) PMID:23697806
- tim23 (TIM23 translocase complex subunit Tim23): tim23delta (deletion, microscopy) PMID:23697806
- tna1 (nicotinic acid plasma membrane transporter): tna1delta (deletion, microscopy) PMID:23697806
- trs20 (TRAPP complex subunit Trs20): trs20delta (deletion, microscopy) PMID:23697806
- utp6 (U3 snoRNP-associated protein Utp6): utp6delta (deletion, microscopy) PMID:23697806
- vma5 (V-type ATPase V1 subunit C): vma5delta (deletion, microscopy) PMID:23697806

Further genes annotated to more specific terms (237):
abz1, ags1, alg1, alg11, alr2, arc2, arf1, aro1, aro2, bet1, bms1, bos1, brr2, cbr1, cca2, cdc48, cdh1, cdk9, cft1, chc1, cia2, ckn1, cog1, cog2, cog3,
cop1, cut11, cut12, cut15, cut6, cwf22, cwf24, cwf25, cwf28, cyc1, dbp10, dpm1, dpm3, drc1, drp1, ebp2, efg1, erv25, esf1, exo8, faf1, fet5, gaa1, gdi1, gfa1,
gle1, gln1, glo3, gnd1, gpi16, gpi8, gpm1, gpt2, gua1, gua2, hmg1, hrs1, htb1, imp3, ipp1, irs1, isa2, iss1, kap109, kin17, lcb1, lrs1, lsh1, mas2, mdm12,
mdn1, med15, met9, mot1, mpe1, mpi1, mpp10, mrs1, mts4, mvd1, myr1, nbp35, nda3, nmd3, noc1, noc3, noc4, nop2, npr3, nsa2, orm1, pam1, pct1, pda1, pdf1,
pfk1, pga2, pgm1, pik1, pis1, pma1, pof6, pol5, ppp1, pre1, pre3, pre5, prp10, ptb1, pup1, pup2, pwp2, qrs1, rae1, rar1, rer2, ret3, rib4, rio1, rio2,
rlp24, rna14, rna15, rpa2, rpb1, rpb2, rpb5, rpb6, rpc10, rpc2, rpf2, rpl101, rpl13, rpl31, rpl3401, rpl35A01, rpn2, rpn3, rpn7, rpn8, rps20, rps3, rpt1, rpt2, rpt3,
rpt5, rrb1, rrn3, rrp41, rrs1, rsa4, rvb1, saf3, sap145, scm3, sct1, sda1, sec16, sec17, sec18, sec21, sec24, sec27, sec39, sen15, sld3, smd1, smd2, sme1, smf1,
smp3, snu66, spb1, spc3, spi1, SPOM_SPAC1B9.03C, SPOM_SPAC22H10.05C, SPOM_SPAC4H3.08, SPOM_SPAC630.12, SPOM_SPAC806.02C, SPOM_SPBC13G1.05, SPOM_SPBC27B12.12C, SPOM_SPBC56F2.07C, SPOM_SPCC1450.15, SPOM_SPCC1672.01, spp42, spt16, srp102, sua7, syb1, taf1, taf12, taf7, tap42, tef5,
thg1, thr1, tif11, tif303, tif307, tif471, tif5, tim16, tol1, trl1, trp1, trp3, tsc3, tsr2, ubc11, ufe1, ura6, utp14, utp21, utp3, utp4, utp7, vma10, vma11, vma13,
vma2, vma3, vma4, vma7, vrs1, vti1, wdr70, ykt6, yos1, ypt2, yrs1, ytm1

Phenotype: inviable after spore germination, without cell division, with normal germ tube morphology
A phenotype in which a spore germinates to produce a normal germ tube, but does not go on to form a viable dividing cell.
Identifier: FYPO:0000310
Synonyms: inviable after spore germination, undivided cell with normal germ tube morphology; inviable following spore germination, without cell division, with normal germ tube morphology; inviable germinated spore, without cell division, with normal germ tube morphology; lethal after spore germination, without cell division, with normal germ tube morphology
Parent terms: is a inviable after spore germination, without cell division
Child terms with annotated genes: inviable after spore germination with normal, unseptated germ tube morphology (237); inviable after spore germination with normal, septated germ tube morphology (1)
